# POLE2

Organism: Homo sapiens
Source: miEAA, NPInter mature

microRNAs (27):
- hsa-miR-378e
- hsa-miR-130a-3p
- hsa-miR-378d
- hsa-miR-199b-5p
- hsa-miR-3129-5p
- hsa-miR-23c
- hsa-miR-199a-5p
- hsa-miR-330-3p
- hsa-miR-144-3p
- hsa-miR-127-5p
- hsa-miR-212-5p
- hsa-miR-132-3p
- hsa-miR-422a
- hsa-miR-378i
- hsa-miR-378f
- hsa-miR-23b-3p
- hsa-miR-145-3p
- hsa-miR-143-3p
- hsa-miR-326
- hsa-miR-378a-5p
- hsa-miR-23a-3p
- hsa-miR-582-3p
- hsa-miR-665
- hsa-miR-378c
- hsa-miR-219a-5p
- hsa-miR-378b
- hsa-miR-378h
